Organism: Bos taurus
Source: Gene Ontology annotations
Aspect: biological process
Evidence codes: IBA biological aspect of ancestor

Genes annotated directly (2):
- TRPA1 (transient receptor potential cation channel subfamily A member 1): involved in, IBA
- TRPM8 (transient receptor potential cation channel subfamily M member 8): involved in, IBA

GO term: thermoception
The series of events required for an organism to receive a temperature stimulus, convert it to a molecular signal, and recognize and characterize the signal. Thermoception in larger animals is mainly done in the skin; mammals have at least two types of sensor, for detecting heat (temperatures above body temperature) and cold (temperatures below body temperature).
Identifier: GO:0050955
Synonyms: thermoreception
Parent terms: is a sensory perception of temperature stimulus
